# iris disease

Organism: Homo sapiens
Source: Harmonizome dataset GWASdb SNP-Disease Associations
Set type: disease
Association: gene-disease associations by manual GWAS curation
Measurement: genetic association by data aggregation from genome-wide association and other genetic association studies

Genes (108):
- HERC2 (HECT and RLD domain containing E3 ubiquitin protein ligase 2)
- GABRG3 (gamma-aminobutyric acid type A receptor subunit gamma3)
- OCA2 (OCA2 melanosomal transmembrane protein)
- MC1R (melanocortin 1 receptor)
- AFG3L1P (AFG3 like matrix AAA peptidase subunit 1, pseudogene)
- ZNF276 (zinc finger protein 276)
- DPEP1 (dipeptidase 1)
- SPATA33 (spermatogenesis associated 33)
- SPIRE2 (spire type actin nucleation factor 2)
- CDK10 (cyclin dependent kinase 10)
- FANCA (FA complementation group A)
- CHMP1A (charged multivesicular body protein 1A)
- PRDM7 (PR/SET domain 7)
- DBNDD1 (dysbindin domain containing 1)
- ANKRD11 (ankyrin repeat domain 11)
- TYR (tyrosinase)
- IRF4 (interferon regulatory factor 4)
- SPATA2L (spermatogenesis associated 2 like)
- NPLOC4 (NPL4 homolog, ubiquitin recognition factor)
- CPNE7 (copine 7)
- SPG7 (SPG7 matrix AAA peptidase subunit, paraplegin)
- IFT54 (intraflagellar transport 54)
- SEMA3A (semaphorin 3A)
- TTC3 (tetratricopeptide repeat domain 3)
- DRC4 (dynein regulatory complex subunit 4)
- SLC24A4 (solute carrier family 24 member 4)
- ZNF778 (zinc finger protein 778)
- CENPBD1P (CENPB DNA-binding domain containing 1, pseudogene)
- VASH2 (vasohibin 2)
- FBXL17 (F-box and leucine rich repeat protein 17)
- HERC1 (HECT and RLD domain containing E3 ubiquitin protein ligase family member 1)
- MTG2 (mitochondrial ribosome associated GTPase 2)
- FLNB (filamin B)
- KDM7A (lysine demethylase 7A)
- AKAP12 (A-kinase anchoring protein 12)
- NDST4 (N-deacetylase and N-sulfotransferase 4)
- PFKL (phosphofructokinase, liver type)
- RNASEL (ribonuclease L)
- TMEM45A (transmembrane protein 45A)
- ADAMTS5 (ADAM metallopeptidase with thrombospondin type 1 motif 5)
- CACNA1E (calcium voltage-gated channel subunit alpha1 E)
- DOCK2 (dedicator of cytokinesis 2)
- ODAD2 (outer dynein arm docking complex subunit 2)
- KLHL3 (kelch like family member 3)
- MEP1A (meprin A subunit alpha)
- ALDH2 (aldehyde dehydrogenase 2 family member)
- TRIM62 (tripartite motif containing 62)
- ZDHHC21 (zDHHC palmitoyltransferase 21)
- RUFY3 (RUN and FYVE domain containing 3)
- CNOT11 (CCR4-NOT transcription complex subunit 11)
- GNPTAB (N-acetylglucosamine-1-phosphate transferase subunits alpha and beta)
- CDK6 (cyclin dependent kinase 6)
- TANGO6 (transport and golgi organization 6 homolog)
- PDE3B (phosphodiesterase 3B)
- IVD (isovaleryl-CoA dehydrogenase)
- COX6B1 (cytochrome c oxidase subunit 6B1)
- GUCA1C (guanylate cyclase activator 1C)
- SCN9A (sodium voltage-gated channel alpha subunit 9)
- COPB1 (coat protein complex I subunit beta 1)
- ZNF704 (zinc finger protein 704)
- DDA1 (DET1 and DDB1 associated 1)
- NAA25 (N-alpha-acetyltransferase 25, NatB auxiliary subunit)
- PARL (presenilin associated rhomboid like)
- MAP4K4 (mitogen-activated protein kinase kinase kinase kinase 4)
- ZNF30 (zinc finger protein 30)
- SASH1 (SAM and SH3 domain containing 1)
- TCN2 (transcobalamin 2)
- SPTA1 (spectrin alpha, erythrocytic 1)
- ZNF792 (zinc finger protein 792)
- USO1 (USO1 vesicle transport factor)
- GFRA1 (GDNF family receptor alpha 1)
- ERAL1 (Era like 12S mitochondrial rRNA chaperone 1)
- HEPHL1 (hephaestin like 1)
- ZC3H4 (zinc finger CCCH-type containing 4)
- GRSF1 (G-rich RNA sequence binding factor 1)
- ICA1L (islet cell autoantigen 1 like)
- HSPA8 (heat shock protein family A (Hsp70) member 8)
- ELOVL6 (ELOVL fatty acid elongase 6)
- NUP35 (nucleoporin 35)
- RLF (RLF zinc finger)
- CHLSN (cholesin)
- NAGA (alpha-N-acetylgalactosaminidase)
- TBCD (tubulin folding cofactor D)
- USP44 (ubiquitin specific peptidase 44)
- C8orf34 (chromosome 8 open reading frame 34)
- ROCK1 (Rho associated coiled-coil containing protein kinase 1)
- STPG2 (sperm tail PG-rich repeat containing 2)
- ANPEP (alanyl aminopeptidase, membrane)
- SLC47A2 (solute carrier family 47 member 2)
- MATN2 (matrilin 2)
- TRAF3IP2-AS1 (TRAF3IP2 antisense RNA 1)
- FAM222B (family with sequence similarity 222 member B)
- FAM117B (family with sequence similarity 117 member B)
- CRX (cone-rod homeobox)
- CELA3A (chymotrypsin like elastase 3A)
- BPTF (bromodomain PHD finger transcription factor)
- CCDC33 (coiled-coil domain containing 33)
- MRPL30 (mitochondrial ribosomal protein L30)
- TRAF4 (TNF receptor associated factor 4)
- LIN7B (lin-7 cell polarity scaffold B)
- CDKL2 (cyclin dependent kinase like 2)
- ANGEL2 (angel homolog 2)
- KNSTRN (kinetochore localized astrin (SPAG5) binding protein)
- DBF4 (DBF4-CDC7 kinase regulatory subunit)
- CEP192 (centrosomal protein 192)
- SLC25A40 (solute carrier family 25 member 40)
- CNTNAP2 (contactin associated protein 2)
- COL11A1 (collagen type XI alpha 1 chain)

Link: http://jjwanglab.org/gwasdb/gwasdb2/gwasdb2/go_trait/DOID:240
